Organism: Escherichia coli K-12
Source: Gene Ontology annotations
Aspect: molecular function
Evidence codes: IDA direct assay; IEA electronic annotation

Genes annotated directly (1):
- serA: enables, IDA PMID:8550422; IEA

GO term: phosphoglycerate dehydrogenase activity
Catalysis of the reaction: 3-phosphoglycerate + NAD+ = 3-phosphohydroxypyruvate + NADH + H+.
Identifier: GO:0004617
Parent terms: is a oxidoreductase activity, acting on the CH-OH group of donors, NAD or NADP as acceptor
